C-terminal protein deglutamylation (GO:0035609)
Homo sapiens, miEAA, GO Annotations indirect mature

microRNAs (123):
- hsa-miR-1273h-5p
- hsa-miR-1281
- hsa-miR-1285-5p
- hsa-miR-1287-5p
- hsa-miR-1297
- hsa-miR-1343-3p
- hsa-miR-149-3p
- hsa-miR-150-5p
- hsa-miR-1827
- hsa-miR-197-3p
- hsa-miR-1976
- hsa-miR-23a-5p
- hsa-miR-23b-5p
- hsa-miR-25-3p
- hsa-miR-26a-5p
- hsa-miR-26b-5p
- hsa-miR-30b-3p
- hsa-miR-3135a
- hsa-miR-3187-3p
- hsa-miR-32-5p
- hsa-miR-340-3p
- hsa-miR-3622b-5p
- hsa-miR-363-3p
- hsa-miR-367-3p
- hsa-miR-3689a-3p
- hsa-miR-3689b-3p
- hsa-miR-3689c
- hsa-miR-3689d
- hsa-miR-3690
- hsa-miR-375-3p
- hsa-miR-3929
- hsa-miR-4254
- hsa-miR-4279
- hsa-miR-4293
- hsa-miR-4325
- hsa-miR-4435
- hsa-miR-4465
- hsa-miR-4478
- hsa-miR-4485-5p
- hsa-miR-4494
- hsa-miR-4529-5p
- hsa-miR-4535
- hsa-miR-4649-3p
- hsa-miR-4653-3p
- hsa-miR-4684-5p
- hsa-miR-4699-3p
- hsa-miR-4701-5p
- hsa-miR-4716-5p
- hsa-miR-4722-3p
- hsa-miR-4722-5p
- hsa-miR-4728-3p
- hsa-miR-4728-5p
- hsa-miR-4735-5p
- hsa-miR-4764-5p
- hsa-miR-4768-3p
- hsa-miR-4775
- hsa-miR-4776-5p
- hsa-miR-4781-3p
- hsa-miR-4797-5p
- hsa-miR-485-5p
- hsa-miR-493-5p
- hsa-miR-499b-5p
- hsa-miR-500a-3p
- hsa-miR-501-3p
- hsa-miR-502-3p
- hsa-miR-508-5p
- hsa-miR-548e-5p
- hsa-miR-548s
- hsa-miR-5690
- hsa-miR-576-5p
- hsa-miR-588
- hsa-miR-590-3p
- hsa-miR-6083
- hsa-miR-6128
- hsa-miR-6134
- hsa-miR-615-5p
- hsa-miR-6501-3p
- hsa-miR-6507-5p
- hsa-miR-6512-3p
- hsa-miR-6513-3p
- hsa-miR-660-3p
- hsa-miR-665
- hsa-miR-6720-5p
- hsa-miR-6727-3p
- hsa-miR-6736-3p
- hsa-miR-6747-3p
- hsa-miR-6771-3p
- hsa-miR-6778-3p
- hsa-miR-6779-5p
- hsa-miR-6780a-5p
- hsa-miR-6783-3p
- hsa-miR-6785-5p
- hsa-miR-6787-3p
- hsa-miR-6791-3p
- hsa-miR-6799-5p
- hsa-miR-6804-3p
- hsa-miR-6808-5p
- hsa-miR-6827-3p
- hsa-miR-6829-3p
- hsa-miR-6830-5p
- hsa-miR-6836-3p
- hsa-miR-6840-3p
- hsa-miR-6849-3p
- hsa-miR-6851-5p
- hsa-miR-6852-5p
- hsa-miR-6880-5p
- hsa-miR-6883-5p
- hsa-miR-6884-5p
- hsa-miR-6893-5p
- hsa-miR-7106-5p
- hsa-miR-711
- hsa-miR-7160-5p
- hsa-miR-766-3p
- hsa-miR-767-5p
- hsa-miR-7703
- hsa-miR-7847-3p
- hsa-miR-8062
- hsa-miR-92a-3p
- hsa-miR-92b-3p
- hsa-miR-939-3p
- hsa-miR-940
- hsa-miR-99a-3p
- hsa-miR-99b-3p
